Organism: Caenorhabditis elegans
Source: Alliance of Genome Resources disease annotations
Evidence codes: IEA electronic annotation

Associated genes (1):
- mboa-7 (Membrane-bound acylglycerophosphatidylinositol O-acyltransferase mboa-7): implicated via orthology, IEA based on MBOAT7 (Hsa)

Disease: autosomal recessive intellectual developmental disorder 57
An autosomal recessive intellectual developmental disorder that has material basis in homozygous mutation in the MBOAT7 gene on chromosome 19q13.
Identifier: DOID:0081219
Synonyms: INTELLECTUAL DISABILITY, AUTOSOMAL RECESSIVE 57; Mental Retardation, Autosomal Recessive 57; MRT57
Parent terms: is a autosomal recessive intellectual developmental disorder
